Organism: Homo sapiens
Source: ChEA3, GTEx co-expression library
Content: the 300 genes whose expression follows the factor's most closely across GTEx samples

Co-expressed genes (300):
MED17, ZFP82, ZNF816, ZNF845, ZNF180, ZNF611, ZSCAN12, ZNF225, ZNF484, BICRAL, ZNF136, ZNF669, ING3, BOD1L1, ZNF45, ZNF701, ZIK1, ZNF230, ZNF28, ZNF350, ZNF549, ZNF263, ZNF182, ZNF557, DUSP12,
ZNF776, ZNF227, ZNF134, ZKSCAN7, ZNF665, STAG2, METTL18, ZNF284, ZNF417, METTL4, ZNF235, ZNF286B, ZNF627, ZNF699, PRR3, UBXN7, ZNF286A, EPC1, ZNF222, ZNF830, ZNF155, CEP120, HNRNPA1L2, TMEM260, ZNF490,
KIN, CWC22, MCM3AP-AS1, ZNF224, OBI1, ZNF564, RSBN1, NSD3, ZNF337, PAXIP1-AS2, NKAPP1, RSBN1L, ZSCAN32, ASB7, ZNF763, ZFP37, ZSWIM3, PWWP2A, ZNF785, ZNF740, ZNF430, SP4, NPAT, TRMT10B, PIK3C3,
KLHL9, ZNF674, ZNF790-AS1, ZNF317, ZNF780A, ZNF175, ZNF625, PUM2, LINC00173, TTC9C, ZBTB6, PAPOLG, ANKRD49, ASTE1, PURB, SART3, CTDSPL2, UHRF2, ZNF250, AASDH, TMEM216, USP3, ZNF93, ZBTB24, ZNF461,
GPALPP1, ZNF510, KHDRBS1, ZNF737, NVL, LATS1, COMMD2, AKAP10, GPATCH1, ZNF223, ZNF786, TRNAU1AP, ZNF443, ZNF253, ZFP30, PPM1D, DCLRE1C, ZNF615, TYW5, LHX4, ZNF439, MSL2, DCP2, TRAPPC11, ZNF66,
ZFP69, ZNF799, ZNF468, ZNF813, ZCCHC7, TAS2R4, ZNF530, ZNF718, ZNF416, ZNF221, WAC, CEP295, ZNF347, ZNF501, SLC35E2A, KMT2A, USP48, ZNF660, ZNF550, ZNF140, MED23, JADE2, PMS2, ARID4A, UBE2I,
ZSCAN26, GIT2, VIRMA, ZNF681, RBM22, EXO5, DCAF17, AP4B1-AS1, SERPINE3, MTERF1, PRPF38A, EPC2, DFFB, BCLAF1, TOP2B, IL16, ZNF852, BPTF, YTHDC1, PROX2, RBBP5, PDS5B, DBR1, ZNF626, ADAR,
ZNF585B, ZNF7, RBMX2, ACBD6, HSD17B1, PHIP, CCDC174, TRDMT1, NSMAF, KBTBD7, ZNF333, ZNF506, ACAP2, ZNF12, ZNF619, ZNF329, SLC25A40, PRIMPOL, SMG8, ZNF773, NIPBL, ZNF268, ZNF623, ZNF397, MAP1LC3B2,
BCDIN3D, ZNF17, WDSUB1, ZNF420, RNASEL, ZNF630, TASOR, PPWD1, RFXAP, ZXDA, ZNF292, ZBTB11, BTN2A1, RIMOC1, U2SURP, EIF2AK2, PRDM2, CREB1, MIR4453HG, CNOT6, NCOA5, CCNI, EXOSC2, FAM133B, ZNF567,
HMGN4, LIN7A, CAPN10-DT, METTL14, ZNF169, VHL, SPIN3, ZNF765, MITD1, EZH1, ANKRA2, TMSB15B, ZNF527, MED30, C2CD5, ZBTB34, MTBP, EIF2S3, ZNF597, CGGBP1, ZNF319, ZNF671, ZNF283, ALKBH4, TRAPPC2,
PTEN, ZNF502, ZNF32-AS1, CDC23, MPHOSPH8, ZSCAN22, ZSCAN25, ZNF844, ZNF582, CASP8AP2, CHD8, ZNF529-AS1, TAS2R5, ZNF791, RNF111, JMJD1C, EED, ZNF616, ZNF614, ZNF445, ZNF519, CDK13, MOB1A, RPL4, ISOC2,
ZNF132, SCLT1, WDR75, ZNF624, ZNF441, KMT2E, RPL15, ZNF551, ZNF620, ZNF493, SMU1, RESF1, ARID4B, ZNF77, NUP54, RPL22, MAML1, PPP1R8, ZNF90, RPRD2, NIN, RPL32P3, UTP23, ZNF211, USP51

Transcription factor: ZNF14 (zinc finger protein 14)
